# phospholipases

Organism: Homo sapiens
Source: Biocyc, Enrichment Map gene sets

Genes (42):
OC90, PLA2G10, PLA2G12A, PLA2G1B, PLA2G2A, PLA2G2D, PLA2G2E, PLA2G2F, PLA2G3, PLA2G4A, PLA2G4B, PLA2G4C, PLA2G4D, PLA2G4E, PLA2G4F, PLA2G5, PLA2G6, PLAAT1, PLAAT2, PLAAT3, PLAAT4, PLAAT5, PLB1, PLCB1, PLCB2,
PLCB3, PLCB4, PLCD1, PLCD3, PLCD4, PLCE1, PLCG1, PLCG2, PLCH1, PLCH2, PLCZ1, PLD1, PLD2, PLD3, PLD4, PLD6, PNPLA8

Identifier: LIPASYN-PWY
